Gene set: TG(20:1(11Z)/22:1(13Z)/18:3(9Z,12Z,15Z))
Species: Homo sapiens
Database: Harmonizome dataset HMDB Metabolites of Enzymes
Link: http://www.hmdb.ca/metabolites/HMDB50559
Set type: metabolite
Association: protein-metabolite associations by manual literature curation
Measurement: association by literature curation

Genes (34):
PNPLA3, CPT2, MTTP, PLB1, PNLIP, CPT1B, DGAT2, CEL, APOE, CPT1A, CETP, APOC3, MGLL, LIPA, CES1, LIPE, MOGAT3, LPL, APOA1, APOB, P4HB, LIPF, MOGAT1, DGAT1, PNPLA4,
PNLIPRP2, APOA5, LIPC, SLC27A1, MOGAT2, CD36, PNLIPRP1, APOA4, LIPG
